Organism: Mus musculus
Source: miEAA, miRWalk GO mature

microRNAs (4):
mmu-miR-15a-5p, mmu-miR-9-5p, mmu-miR-324-3p, mmu-miR-223-3p

microRNA set: GO0046870 cadmium ion binding
